Organism: Rattus norvegicus
Source: Gene Ontology annotations
Aspect: biological process
Evidence codes: IMP mutant phenotype; ISO sequence orthology

Genes annotated directly (2):
- Shh (sonic hedgehog signaling molecule): acts upstream of or within, ISO | involved in, IMP PMID:9811591
- Six3 (SIX homeobox 3): involved in, ISO

Genes annotated directly: acts upstream of or within, ISO (6):
- Otx2 (orthodenticle homeobox 2)
- Bmp4 (bone morphogenetic protein 4)
- Pax6 (paired box 6)
- Lhx2 (LIM homeobox 2)
- Bmp2 (bone morphogenetic protein 2)
- Gsx2 (GS homeobox 2)

Further genes annotated to more specific terms (8):
Adgrg1, Bhlhe22, Dmrta2, Emx1, Emx2, Eomes, Nr2f1, Tra2b

GO term: telencephalon regionalization
The regionalization process that creates areas within the forebrain that will direct the behavior of cell migration in differentiation as the telencephalon develops.
Identifier: GO:0021978
Parent terms: is a regionalization; part of telencephalon development; part of forebrain regionalization
Child terms with annotated genes: cerebral cortex regionalization (9)
